Organism: Sus scrofa
Source: Gene Ontology annotations
Aspect: biological process
Evidence codes: IBA biological aspect of ancestor; IEA electronic annotation

Genes annotated directly (3):
- ZGRF1 (zinc finger GRF-type containing 1): involved in, IEA
- RHNO1 (RAD9-HUS1-RAD1 interacting nuclear orphan 1): involved in, IBA; IEA
- HROB (homologous recombination factor with OB-fold): involved in, IEA

Further genes annotated to more specific terms (89):
- A0A8W4FGL5
- ANKLE1 (ankyrin repeat and LEM domain containing 1)
- AP5S1 (adaptor related protein complex 5 subunit sigma 1)
- ASTE1 (asteroid homolog 1)
- ATM (ATM serine/threonine kinase)
- BLM (BLM RecQ like helicase)
- BRCA1
- BRCA2
- BRD9 (bromodomain containing 9)
- CDC45 (cell division cycle 45)
- CDC7 (cell division cycle 7)
- DMC1 (DNA meiotic recombinase 1)
- ERCC4
- EXD2 (exonuclease 3'-5' domain containing 2)
- FANCB (FA complementation group B)
- FANCM (FA complementation group M)
- FBH1 (F-box DNA helicase 1)
- GEN1 (GEN1 Holliday junction 5' flap endonuclease)
- GINS2 (GINS complex subunit 2)
- GINS4 (GINS complex subunit 4)
- HELLS (helicase, lymphoid specific)
- HELQ (helicase, POLQ like)
- HTATSF1 (HIV-1 Tat specific factor 1)
- HUS1 (HUS1 checkpoint clamp component)
- INO80 (INO80 complex ATPase subunit)
- INTS3 (integrator complex subunit 3)
- KAT5 (lysine acetyltransferase 5)
- MBTD1 (mbt domain containing 1)
- MCM3 (minichromosome maintenance complex component 3)
- MCM5 (minichromosome maintenance complex component 5)
- MCM7 (minichromosome maintenance complex component 7)
- MCM8
- MCM9
- MEIOB (meiosis specific with OB-fold)
- MMS22L
- MRE11
- MUS81 (MUS81 structure-specific endonuclease subunit)
- NABP1 (nucleic acid binding protein 1)
- NABP2 (nucleic acid binding protein 2)
- NIPBL (NIPBL cohesin loading factor)
- NSMCE1 (NSE1 homolog, SMC5-SMC6 complex component)
- NSMCE2 (NSE2 (MMS21) homolog, SMC5-SMC6 complex SUMO ligase)
- PALB2 (partner and localizer of BRCA2)
- POLL (DNA polymerase lambda)
- POLN (DNA polymerase nu)
- PSMD14 (proteasome 26S subunit, non-ATPase 14)
- RAD21 (RAD21 cohesin complex component)
- RAD50
- RAD51 (RAD51 recombinase)
- RAD51AP1 (RAD51 associated protein 1)
- RAD51B (RAD51 paralog B)
- RAD51C (RAD51 paralog C)
- RAD52
- RAD54B (RAD54 homolog B)
- RAD54L (RAD54 like)
- RBBP8 (RB binding protein 8, endonuclease)
- RECQL (RecQ like helicase)
- RECQL4 (RecQ like helicase 4)
- RECQL5 (RecQ like helicase 5)
- REV3L (REV3 like, DNA directed polymerase zeta catalytic subunit)
- RFFL (ring finger and FYVE like domain containing E3 ubiquitin protein ligase)
- RFWD3 (ring finger and WD repeat domain 3)
- RMI1 (RecQ mediated genome instability 1)
- RMI2 (RecQ mediated genome instability 2)
- RNF138 (ring finger protein 138)
- RNF169 (ring finger protein 169)
- RPA1 (replication protein A1)
- RPA2 (replication protein A2)
- RPA3 (replication protein A3)
- SAMHD1 (SAM and HD domain containing deoxynucleoside triphosphate triphosphohydrolase 1)
- SEM1 (SEM1, 26S proteasome complex subunit)
- SFR1
- SLX1A (structure-specific endonuclease subunit SLX1A)
- SLX4 (SLX4 structure-specific endonuclease subunit)
- SMC5 (structural maintenance of chromosomes 5)
- SMC6 (structural maintenance of chromosomes 6)
- SPIDR
- SWI5
- SWSAP1 (SWIM-type zinc finger 7 associated protein 1)
- TONSL
- TOP3A (DNA topoisomerase III alpha)
- TOPBP1 (DNA topoisomerase II binding protein 1)
- WDR48 (WD repeat domain 48)
- WRN (WRN RecQ like helicase)
- XRCC2
- XRCC3
- ZFYVE26 (zinc finger FYVE-type containing 26)
- ZMYND8 (zinc finger MYND-type containing 8)
- ZSWIM7 (zinc finger SWIM-type containing 7)

GO term: recombinational repair
A DNA repair process that involves the exchange, reciprocal or nonreciprocal, of genetic material between the broken DNA molecule and a homologous DNA region.
Identifier: GO:0000725
Parent terms: is a DNA repair; is a DNA recombination
Child terms with annotated genes: double-strand break repair via homologous recombination (89); recombinational interstrand cross-link repair (2); mitochondrial double-strand break repair via homologous recombination (1)
